Relations of Homo sapiens PLGRKT in curated interaction databases, through Pathway Commons

PLGRKT interacts with ABCD3 (IntAct) [PMID 29568061]; ACBD3 (IntAct) [PMID 29568061]; ACSL3 (IntAct) [PMID 29568061]; ADCY9 (IntAct) [PMID 29568061]; AK2 (IntAct/BioGRID) [PMID 29568061]; AKAP1 (IntAct/BioGRID) [PMID 29568061]; ALDH3A2 (IntAct) [PMID 29568061]; ALDH9A1 (IntAct) [PMID 29568061]; ANKLE2 (IntAct) [PMID 29568061]; ANKMY2 (IntAct) [PMID 29568061]; ARF4 (IntAct) [PMID 29568061]; ATAD3B (IntAct/BioGRID) [PMID 29568061]; ATF6 (IntAct) [PMID 29568061]; ATP5F1C (IntAct) [PMID 29568061]; ATP5PD (IntAct) [PMID 29568061]; ATP5PF (IntAct) [PMID 29568061]; ATP5PO (IntAct/BioGRID) [PMID 29568061]; ATP6V1F (IntAct) [PMID 29568061]; ATPAF1 (IntAct) [PMID 29568061]; BTRC (BioGRID) [PMID 33961781]; C9orf72 (IntAct) [PMID 29568061]; CAST (IntAct) [PMID 29568061]; CCDC47 (IntAct) [PMID 29568061]; CCDC51 (IntAct/BioGRID) [PMID 29568061]; CDCA3 (IntAct/BioGRID) [PMID 29568061].
PLGRKT interacts with CDKAL1 (IntAct) [PMID 29568061]; CDS2 (IntAct) [PMID 29568061]; CHCHD3 (IntAct/BioGRID) [PMID 29568061]; CHCHD6 (IntAct/BioGRID) [PMID 29568061]; CKAP4 (IntAct) [PMID 29568061]; CLCC1 (IntAct) [PMID 29568061]; CLPB (IntAct/BioGRID) [PMID 29568061]; CMC2 (IntAct/BioGRID) [PMID 29568061]; COA6 (IntAct/BioGRID) [PMID 29568061]; COA7 (IntAct/BioGRID) [PMID 29568061]; COL12A1 (IntAct) [PMID 29568061]; COPE (IntAct) [PMID 29568061]; COX15 (IntAct/BioGRID) [PMID 29568061]; COX17 (IntAct/BioGRID) [PMID 29568061]; COX4I1 (IntAct/BioGRID) [PMID 29568061, 34079125]; COX5A (IntAct/BioGRID) [PMID 29568061]; COX6B1 (IntAct/BioGRID) [PMID 29568061]; COX7A1 (BioGRID) [PMID 33961781]; CPD (IntAct) [PMID 29568061]; CPOX (IntAct/BioGRID) [PMID 29568061]; DDRGK1 (IntAct) [PMID 29568061]; DNAJC11 (IntAct/BioGRID) [PMID 29568061]; DNM1L (IntAct/BioGRID) [PMID 29568061]; DSG2 (IntAct) [PMID 29568061]; DVL1 (IntAct) [PMID 29568061].
PLGRKT interacts with ECH1 (IntAct/BioGRID) [PMID 29568061]; EEF1G (IntAct/BioGRID) [PMID 25416956]; EHBP1 (IntAct) [PMID 29568061]; EIF2AK3 (IntAct) [PMID 29568061]; EMC1 (IntAct) [PMID 29568061]; EMC7 (IntAct) [PMID 29568061]; EMD (IntAct) [PMID 29568061]; ENDOG (IntAct/BioGRID) [PMID 29568061]; ESYT1 (IntAct) [PMID 29568061]; EXD2 (IntAct) [PMID 29568061]; EZH2 (BioGRID) [PMID 36517590]; FAM136A (IntAct/BioGRID) [PMID 29568061]; FAM204A (BioGRID) [PMID 33961781]; FKBP8 (IntAct) [PMID 29568061]; FNBP4 (IntAct/BioGRID) [PMID 29568061]; FNDC3A (IntAct) [PMID 29568061]; GOLGA3 (IntAct/BioGRID) [PMID 29568061]; GOLT1B (IntAct/BioGRID) [PMID 26496610]; GOPC (IntAct) [PMID 29568061]; GORASP2 (IntAct) [PMID 29568061]; HAGH (IntAct/BioGRID) [PMID 29568061]; HAX1 (IntAct/BioGRID) [PMID 29568061]; HCCS (IntAct/BioGRID) [PMID 29568061]; HDGFL2 (IntAct/BioGRID) [PMID 29568061]; HGS (IntAct) [PMID 29568061].
PLGRKT interacts with HK1 (IntAct) [PMID 29568061]; HLA-B (IntAct) [PMID 29568061]; HYOU1 (IntAct/BioGRID) [PMID 29568061]; IARS2 (IntAct/BioGRID) [PMID 29568061]; IMMP1L (IntAct/BioGRID) [PMID 31617661]; IMMT (IntAct/BioGRID) [PMID 29568061]; KARS1 (IntAct/BioGRID) [PMID 29568061]; KIAA1191 (IntAct/BioGRID) [PMID 29568061]; KRTAP19-4 (BioGRID) [PMID 33961781]; LEMD3 (IntAct) [PMID 29568061]; LSG1 (IntAct) [PMID 29568061]; MAVS (IntAct/BioGRID) [PMID 29568061]; MFF (IntAct) [PMID 29568061]; MTDH (IntAct) [PMID 29568061]; MTFR1 (IntAct/BioGRID) [PMID 29568061]; MTX2 (IntAct/BioGRID) [PMID 29568061]; MTX3 (IntAct/BioGRID) [PMID 29568061]; MYO6 (IntAct) [PMID 29568061]; NDUFA8 (IntAct/BioGRID) [PMID 29568061]; NME3 (IntAct/BioGRID) [PMID 29568061]; NSF (IntAct) [PMID 29568061]; NUP107 (IntAct) [PMID 29568061]; NUP155 (IntAct) [PMID 29568061]; OCIAD1 (IntAct/BioGRID) [PMID 29568061]; OMA1 (IntAct/BioGRID) [PMID 31617661].
PLGRKT interacts with OPA1 (IntAct/BioGRID) [PMID 29568061, 32877691]; PARL (IntAct/BioGRID) [PMID 31617661]; PDIA3 (IntAct/BioGRID) [PMID 29568061]; PDIA4 (IntAct/BioGRID) [PMID 29568061]; PDXDC1 (IntAct) [PMID 29568061]; PEX5 (IntAct) [PMID 29568061]; PGRMC1 (IntAct) [PMID 29568061]; PGRMC2 (IntAct) [PMID 29568061]; PLG (IntAct) [PMID 21940822]; PRKCSH (IntAct/BioGRID) [PMID 29568061]; PTPN1 (IntAct) [PMID 29568061]; PTRH2 (IntAct) [PMID 29568061]; RHOT2 (IntAct) [PMID 29568061]; RMND1 (BioGRID) [PMID 32877691]; RNF4 (BioGRID) [PMID 29180619]; RTN4 (IntAct) [PMID 29568061]; SAMM50 (IntAct/BioGRID) [PMID 29568061]; SAT1 (IntAct/BioGRID/HPRD) [PMID 16169070]; SCFD1 (IntAct) [PMID 29568061]; SCO1 (IntAct/BioGRID) [PMID 29568061]; SEC16A (IntAct) [PMID 29568061]; SEC23A (BioGRID) [PMID 35271311]; SLC6A15 (IntAct) [PMID 29568061]; SLC7A5 (IntAct) [PMID 29568061]; SMCR8 (IntAct) [PMID 29568061].
PLGRKT interacts with SRPRB (IntAct) [PMID 29568061]; STBD1 (IntAct) [PMID 29568061]; STIM1 (IntAct) [PMID 29568061]; STIM2 (IntAct) [PMID 29568061]; SYAP1 (IntAct/BioGRID) [PMID 29568061]; TACC1 (IntAct) [PMID 29568061]; TDRKH (IntAct/BioGRID) [PMID 29568061]; TIMM13 (IntAct/BioGRID) [PMID 29568061]; TIMM8A (IntAct/BioGRID) [PMID 29568061]; TIMM8B (IntAct/BioGRID) [PMID 29568061]; TMEM209 (IntAct) [PMID 29568061]; TOMM22 (IntAct/BioGRID) [PMID 29568061]; TOMM40 (IntAct/BioGRID) [PMID 29568061]; TOMM70 (IntAct/BioGRID) [PMID 29568061]; TP53BP1 (IntAct/BioGRID) [PMID 29568061]; TRIAP1 (IntAct/BioGRID) [PMID 29568061]; TTC19 (IntAct/BioGRID) [PMID 29568061]; UBXN4 (IntAct) [PMID 29568061]; USP30 (IntAct/BioGRID) [PMID 29568061]; VAPA (IntAct) [PMID 29568061]; VAPB (IntAct) [PMID 29568061]; VEZT (IntAct) [PMID 29568061]; VPS13C (BioGRID) [PMID 33961781]; VPS13D (IntAct) [PMID 29568061]; VRK2 (IntAct) [PMID 29568061].
PLGRKT interacts with WDR41 (IntAct) [PMID 29568061]; WDR45 (BioGRID) [PMID 33961781]; XRCC6 (IntAct/BioGRID/HPRD) [PMID 16169070]; ZC3HAV1 (IntAct) [PMID 29568061].